# congenital muscular dystrophy-dystroglycanopathy type A14

Organism: Rattus norvegicus
Source: Alliance of Genome Resources disease annotations
Evidence codes: IEA electronic annotation

A congenital muscular dystrophy-dystroglycanopathy type A that has material basis in homozygous or compound heterozygous mutation in in GMPPB on 3p21.31.

Associated genes (1):
- Gmppb (GDP-mannose pyrophosphorylase B): implicated via orthology, IEA based on GMPPB (Hsa)

Identifier: DOID:0111233
Synonyms: congenital muscular dystrophy-dystroglycanopathy A14; congenital muscular dystrophy-dystroglycanopathy with brain and eye anomalies type A14; MDDGA14; muscular dystrophy-dystroglycanopathy (congenital with brain and eye anomalies), Type A, 14; Walker-Warburg syndrome or muscle-eye-brain disease, GMPPB-related
Parent terms: is a congenital muscular dystrophy-dystroglycanopathy type A
